diphosphoinositol pentakisphosphate kinase activity
Aspergillus nidulans FGSC A4, Gene Ontology annotations

Catalysis of the reaction: ATP + diphospho-1D-myo-inositol-pentakisphosphate = ADP + bis(diphospho)-1D-myo-inositol-tetrakisphosphate. The isomeric configurations of the diphospho-1D-myo-inositol-pentakisphosphate (PP-IP5) and bis(diphospho)-1D-myo-inositol-tetrakisphosphate (bis-PP-IP4) are unknown.

Identifier: GO:0000829
Synonyms: inositol heptakisphosphate kinase activity; PP-IP5 kinase activity
Parent terms: is a phosphotransferase activity, phosphate group as acceptor; is a inositol phosphate kinase activity
Child terms with annotated genes: 5-diphosphoinositol pentakisphosphate 1-kinase activity (1)
Aspect: molecular function
Evidence codes: IEA electronic annotation

Genes annotated directly (1):
- ANIA_05797 (inositol polyphosphate kinase VIP1): enables, IEA
